# Human papillomavirus 136 replication protein (gene: E1)

Organism: Homo sapiens
Source: Enrichr library Virus-Host PPI P-HIPSTer 2020
Set type: human proteins that interact, or are predicted to interact, with a virus or viral protein
Resource: http://phipster.org/

Genes (21):
NPM1, YWHAH, TK1, GRB2, VCP, YWHAQ, YWHAB, BRCA1, ATM, YWHAE, YWHAG, SFN, YWHAZ, FN1, ELAVL1, SRC, BAG3, CTNNB1, STAT1, SIRT1, TERF2
